TG(22:5(4Z,7Z,10Z,13Z,16Z)/20:4(5Z,8Z,11Z,14Z)/22:6(4Z,7Z,10Z,13Z,16Z,19Z))
Homo sapiens, Harmonizome dataset HMDB Metabolites of Enzymes

Link: http://www.hmdb.ca/metabolites/HMDB55067
Set type: metabolite
Association: protein-metabolite associations by manual literature curation
Measurement: association by literature curation

Genes (34):
MOGAT1, CES1, PNLIP, PNLIPRP2, APOE, PNLIPRP1, MOGAT2, P4HB, APOA5, LIPA, CD36, APOC3, MTTP, LIPG, PNPLA4, SLC27A1, LPL, MOGAT3, LIPC, DGAT2, CPT2, CPT1A, APOB, APOA4, LIPE,
APOA1, DGAT1, PLB1, LIPF, CETP, MGLL, CPT1B, PNPLA3, CEL
